# CUUUUCU

Organism: Homo sapiens
Source: miEAA, miRBase Seed family mature

microRNAs (1):
hsa-miR-627-3p
